Structure: hyosymplectic cartilage
Species: Danio rerio
Database: Alliance of Genome Resources curated wild-type expression
Description: Bilaterally paired large cartilage that articulates with the chondrocranium dorsally, the opercle posteriorly, and the palatoquadrate cartilage anteriorly.
Identifier: ZFA:0001422
Synonyms: hyomandibular cartilage
Parent terms: is a pharyngeal arch cartilage; part of dorsal hyoid arch
Aspect: zebrafish anatomy

Genes expressed here (18):
- acana (aggrecan a): (Hatching:Long-pec, RNA in situ) PMID:29777011
- ankdd1b (ankyrin repeat and death domain containing 1B): (Larval:Protruding-mouth, RNA in situ)
- barx1 (BARX homeobox 1): (Larval:Protruding-mouth, RNA in situ) PMID:18590717
- col11a2 (collagen, type XI, alpha 2): (Hatching:Long-pec, RNA in situ) PMID:19638309; (Larval:Protruding-mouth, RNA in situ) PMID:30249781
- col2a1a (collagen, type II, alpha 1a): (Larval:Day 5, immunohistochemistry) PMID:20226781; (Hatching:Long-pec, RNA in situ) PMID:29777011
- fgfr2 (fibroblast growth factor receptor 2): (Hatching:Long-pec, RNA in situ) PMID:35358504
- gnav1 (guanine nucleotide binding protein (G protein) alpha v1): (Larval:Protruding-mouth, RNA in situ) PMID:38727814; (Hatching:Long-pec, RNA in situ) PMID:38727814
- gsc (goosecoid): (Hatching:Long-pec, RNA in situ) PMID:18590717
- hdac4 (histone deacetylase 4): (Larval:Protruding-mouth, RNA in situ) PMID:30643696
- matn1 (matrilin 1): (Hatching:Long-pec, RNA in situ) PMID:29777011; (Larval:Protruding-mouth, immunohistochemistry) PMID:24293366
- matn4 (matrilin 4): (Hatching:Long-pec, RNA in situ) PMID:29777011
- mt2 (metallothionein 2): (Larval:Day 4, RNA in situ) PMID:15276328
- pkd1a (polycystic kidney disease 1a): (Larval:Day 4, RNA in situ) PMID:28271061; (Larval:Day 5, RNA in situ) PMID:28271061; 1 more
- runx2b (RUNX family transcription factor 2b): (Larval:Protruding-mouth, RNA in situ) PMID:30424580; (Larval:Protruding-mouth, RNA in situ) PMID:18590717; 1 more
- sox9a (SRY-box transcription factor 9a): (Larval:Protruding-mouth, RNA in situ) PMID:30643696; (Larval:Protruding-mouth, RNA in situ) PMID:26030420; 4 more
- sp7 (Sp7 transcription factor): (Larval:Day 4, RNA in situ) PMID:19906866
- uxs1 (UDP-glucuronate decarboxylase 1): (Larval:Day 5, RNA in situ) PMID:20226781
- xylt1 (xylosyltransferase I): (Hatching:Long-pec, RNA in situ) PMID:21901110
